Organism: Homo sapiens
Source: miEAA, miRBase Seed family mature

microRNAs (1):
- hsa-miR-6878-5p

microRNA set: GGGAGAA
